# DNA endoreduplication (GO:0042023)

Organism: Homo sapiens
Source: miEAA, GO Annotations indirect mature

microRNAs (6):
hsa-miR-4705, hsa-miR-6509-3p, hsa-miR-302c-5p, hsa-miR-4436b-5p, hsa-miR-4719, hsa-miR-3692-3p
